Gene set: cellular response to amino acid stimulus
Species: Homo sapiens
Database: Harmonizome dataset GO Biological Process Annotations 2015
Description: Any process that results in a change in state or activity of a cell (in terms of movement, secretion, enzyme production, gene expression, etc.) as a result of an amino acid stimulus. An amino acid is a carboxylic acids containing one or more amino groups. (Gene Ontology, GO_0071230)
Link: http://amigo.geneontology.org/amigo/term/GO:0071230
Set type: biological process

Genes (46):
- RRAGA (Ras related GTP binding A)
- TNF (tumor necrosis factor)
- EGFR (epidermal growth factor receptor)
- LAMTOR4 (late endosomal/lysosomal adaptor, MAPK and MTOR activator 4)
- NSMF (NMDA receptor synaptonuclear signaling and neuronal migration factor)
- IPO5 (importin 5)
- CPEB3 (cytoplasmic polyadenylation element binding protein 3)
- PDGFRA (platelet derived growth factor receptor alpha)
- PDGFD (platelet derived growth factor D)
- DNMT3B (DNA methyltransferase 3 beta)
- UBR2 (ubiquitin protein ligase E3 component n-recognin 2)
- NEURL1 (neuralized E3 ubiquitin protein ligase 1)
- LAMTOR1 (late endosomal/lysosomal adaptor, MAPK and MTOR activator 1)
- LAMTOR3 (late endosomal/lysosomal adaptor, MAPK and MTOR activator 3)
- RRAGC (Ras related GTP binding C)
- DNMT3A (DNA methyltransferase 3 alpha)
- CPEB4 (cytoplasmic polyadenylation element binding protein 4)
- PDGFC (platelet derived growth factor C)
- COL6A1 (collagen type VI alpha 1 chain)
- BCL2L1 (BCL2 like 1)
- CAPN2 (calpain 2)
- DNMT1 (DNA methyltransferase 1)
- SLC38A9 (solute carrier family 38 member 9)
- COL4A1 (collagen type IV alpha 1 chain)
- UBR1 (ubiquitin protein ligase E3 component n-recognin 1)
- SH3BP4 (SH3 domain binding protein 4)
- COL1A2 (collagen type I alpha 2 chain)
- ASS1 (argininosuccinate synthase 1)
- COL1A1 (collagen type I alpha 1 chain)
- COL3A1 (collagen type III alpha 1 chain)
- CDH1 (cadherin 1)
- MMP2 (matrix metallopeptidase 2)
- MMP3 (matrix metallopeptidase 3)
- COL5A2 (collagen type V alpha 2 chain)
- XBP1 (X-box binding protein 1)
- RRAGB (Ras related GTP binding B)
- CPEB1 (cytoplasmic polyadenylation element binding protein 1)
- COL16A1 (collagen type XVI alpha 1 chain)
- LAMTOR5 (late endosomal/lysosomal adaptor, MAPK and MTOR activator 5)
- CYBA (cytochrome b-245 alpha chain)
- RPTOR (regulatory associated protein of MTOR complex 1)
- SOCS1 (suppressor of cytokine signaling 1)
- CEBPB (CCAAT enhancer binding protein beta)
- RRAGD (Ras related GTP binding D)
- LAMTOR2 (late endosomal/lysosomal adaptor, MAPK and MTOR activator 2)
- ZEB1 (zinc finger E-box binding homeobox 1)
